Phenotype: normal DNA binding at PCB
Species: Schizosaccharomyces pombe
Database: PomBase single-locus phenotype annotations
Description: A molecular function phenotype in which occurrence of DNA binding at a pombe cell cycle box (PCB) by a gene product is normal (i.e. indistinguishable from wild type). The relevant gene product may be encoded by the mutated gene, or by a different gene.
Identifier: FYPO:0005091
Synonyms: normal DNA binding at pombe cell cycle box; normal PCB DNA binding; normal RNA polymerase II proximal promoter sequence-specific DNA binding at PCB
Parent terms: is a normal DNA binding

Genes whose perturbation gives this phenotype (4):
- fkh2 (DNA-binding forkhead transcription factor Fkh2): fkh2delta (deletion, gel electrophoresis) PMID:15509866
- map1 (DNA-binding transcription factor, MADS-box Map1): map1delta (deletion, gel electrophoresis) PMID:15509866
- mbx1 (DNA-binding transcription factor, MADS-box Mbx1): mbx1delta (deletion, gel electrophoresis) PMID:15509866
- sep1 (DNA-binding forkhead transcription factor Sep1): sep1delta (deletion, gel electrophoresis) PMID:15509866
